# Breast_Jones04_50genes_luminal

Organism: Homo sapiens
Source: GeneSigDB
Tissue: Breast
Study organism: Human
Platform: Custom cDNA Array
Source paper: PMID 15126339, Table1a1

Table 1a List of top 50 luminal-specific genes as determined by Statistical Analysis of Microarrays analysis Genes are ranked in order of fold change (myoepithelial over luminal) and are listed with their Sanger Institute Hver1.2.1 clone ID 8 and Ensembl accession number. 9 Genes highlighted in italics formed part of the discriminator genes identified by Prediction Analysis of Microarrays.

Genes (29):
- RARRES1 (retinoic acid receptor responder 1)
- MATN4 (matrilin 4)
- CLDN4 (claudin 4)
- PIEZO1 (piezo type mechanosensitive ion channel component 1 (Er blood group))
- ERBB3 (erb-b2 receptor tyrosine kinase 3)
- IL32 (interleukin 32)
- FSTL3 (follistatin like 3)
- MGLL (monoglyceride lipase)
- PLAAT4 (phospholipase A and acyltransferase 4)
- SLC44A2 (solute carrier family 44 member 2 (CTL2 blood group))
- LCN2 (lipocalin 2)
- CHKA (choline kinase alpha)
- KLK6 (kallikrein related peptidase 6)
- CST6 (cystatin E/M)
- CX3CL1 (C-X3-C motif chemokine ligand 1)
- LGALS3 (galectin 3)
- GTF3A (general transcription factor IIIA)
- PRSS8 (serine protease 8)
- MUC1 (mucin 1, cell surface associated)
- SEMA3B (semaphorin 3B)
- ATP1B1 (ATPase Na+/K+ transporting subunit beta 1)
- PLPP2 (phospholipid phosphatase 2)
- TNFAIP2 (TNF alpha induced protein 2)
- NHERF1 (NHERF family PDZ scaffold protein 1)
- GADD45B (growth arrest and DNA damage inducible beta)
- MELTF (melanotransferrin)
- NPIPB3 (nuclear pore complex interacting protein family member B3)
- WFDC2 (WAP four-disulfide core domain 2)
- BACE2 (beta-secretase 2)
